Organism: Drosophila melanogaster
Source: Gene Ontology annotations
Aspect: molecular function
Evidence codes: IBA biological aspect of ancestor; IEA electronic annotation

Genes annotated directly (1):
- l(1)G0020 (lethal (1) G0020): enables, IBA; IEA

GO term: tRNA cytidine N4-acetyltransferase activity
Catalysis of the reaction: a cytidine in tRNA + acetyl-CoA + ATP + H2O = ADP + an N4-acetylcytidine in tRNA + CoA + H+ + phosphate.
Identifier: GO:0051392
Synonyms: tRNA N4-acetyltransferase activity
Parent terms: is a N-acetyltransferase activity; is a catalytic activity, acting on a tRNA
